Transcription factor: GRHL3 (grainyhead like transcription factor 3)
Species: Homo sapiens
Database: ChEA3 tissue library, innate immunity
Content: genes co-expressed with the factor in samples of this tissue

Co-expressed genes (300):
RP11-571F15.2 GPR149 RP11-63N3.2 RP11-856M7.8 PRAMEF20 TRAV34 OFD1P5Y SLC25A39P2 NUTF2P5 NDUFA3P2 TRAV26-2 TRAJ39 SNRPCP19 RP11-777B9.4 TRBJ1-1 GS1-259H13.7 AC007790.4 TRAJ37 APOOP5 GOLGA2P6 SACK1D CRIPTOP6 RP11-1G11.2 C16orf78 AC005077.8
WDR82P1 RPSAP10 AC079305.5 CTD-2561J22.1 VCAM1 RP11-417N10.5 CRTAM AC018463.4 TRAT1 ATP5F1CP1 FAM86KP HERC2P7 NPM1P19 NRBF2P5 YY1P1 SEPTIN14P8 RPL26P35 TRBJ1-3 RP11-305B6.1 RAET1G NR2E3 RP11-545M17.3 EPHA6 ZBED2 RP11-618P13.1
AC024937.6 RP11-252P18.1 GAPDHP24 GPR19 TRAV21 TRBV7-3 TRBJ1-4 TRBJ1-2 TAS2R64P CTD-2218G20.1 TIGIT AC017083.2 AC092798.2 AC006042.8 ANO3 BICDL1 BPIFB9P SEPTIN14P19 BX255923.2 RP4-778K6.1 AC092835.2 RPS26P8 CYP2F1 TRGV10 MED12L
POLR3A GABRR3 MAP2K4P1 RPL7AP34 HNRNPKP3 FOXP3 RP4-742C19.12 RFESD TRGJ1 TRGJ2 TRAJ31 TRBJ1-6 EEF1A1P26 PSMC1P11 RPL23AP24 TNFRSF9 PRKCQ RP11-1079J22.1 AC008694.2 RP11-493L12.6 RP1-168P16.3 APOH MST1L EBLN2 SPDYE4
AC007000.10 NMB RPL4P1 RP11-69H7.2 NUCLEOLINP1 CTD-2501B8.5 SLC9A2 GNG8 BMS1P8 DUTP6 KRABD3 RP11-114H23.3 RPS7P11 ASB2 C3orf49 AAGAB URGCP-MRPS24 FAM177B SOX15 AC019050.1 APOBEC3G TTC5 SEC24B KLRC1 MEP1B
DRC7 RP11-317N8.4 ADRB3 CLPS SLC7A5P1 EXOSC10 NKG7 CYP2F2P RP3-467N11.2 FABP5P1 GABRR1 RP11-646D13.1 CLDND1 TBC1D26 TP53AIP1 DESI2 MPZL3 ARRDC5 TRBC1 CD96 RP3-348I23.3 RP11-477G18.1 GPKOW TMEM70 MAB21L2
YWHAQP6 ZC4H2 PRSS16 SUMO4 LAT NPM1P17 WFDC12 PRKCH NPM1P6 PRPSAP2 SNRPEP4 GARIN2 XAGE5 AMACR ZNF407 TMEM161A GPR171 ICOS HOXB2 AC013264.1 FAM86EP KLHL29 SPEF2 TPI1P1 HNRNPKP1
RP11-327P2.7 CCDC60 PLPP5 MON1A GGACT TEX22 AP000304.12 RPL23AP37 ZFP3 FHIP2A CNIH1 RP11-119H12.1 RP11-621K7.1 KARS1P3 CYCS SLC5A1 SURF4 FAS SMC1B CCDC142 PMS2P5 NUFIP1 NPM1P24 SDHAP2 RAET1K
MCHR2 USP11 DOLPP1 RP11-43D4.2 ITGAL PRF1 ZSCAN2 ESRP1 SAE1 RPL12P8 ACTMAP RP11-193H5.2 CEP76 TUBA4A PAG1 PPP4R1 CXCR3 MIS12 DDX47 TOPORS GLUD1 AC005251.3 GOLGA5 COLEC11 ZBTB21
KPNA1 RPSAP19 RP11-134G8.6 PRSS8 JAKMIP1 GAN EEF1B2P3 AC010886.2 RP11-411B10.4 HSPD1P6 PCDHGA5 CTD-2349B8.1 NEURL4 ZDHHC16 ZNF287 NPM1P29 RP11-480I12.9 RP11-597G23.1 TTC32 CXorf65 CLRN1 KRT8P46 RP5-1021I20.4 SLC12A4 SLC16A13
RPL23AP74 NACAP8 NOS2P3 LRRC37A15P AEBP2 TRPV6 POLRMTP1 SH3YL1 EIF5AP2 SRL TYW1B EXOSC3P1 VDAC1P2 PPP2R1A TRIM66 EXT2 RPS3AP47 AIRE VENTXP4 XXBAC-BCX105D18.9 SMARCE1 RPL4P5 PPIAP21 AC079199.2 SYN3
BBS7 RNPS1P1 HSPE1P2 KCNT1 GNGT1 CSNK1G3 SUMO1P3 ECE2 SMG8 CARMIL3 XDH TMEM67 ITGA4 DNAJC11 ULK4 AMER3 HMCES TMEM9 ARMCX6 MEN1 RP5-864K19.6 CCDC27 CLEC16A KLF2P2 CCAR2
